Gene list: Congenital bile acid synthesis defect
Species: Homo sapiens
Database: Harmonizome dataset DISEASES Text-mining Gene-Disease Association Evidence Scores 2025
Set type: disease
Association: gene-disease associations from automated text-mining of biomedical literature
Measurement: association by text-mining

Genes (54):
AKR1D1 HSD3B7 CYP7B1 ABCD4 ABCD3 GPR183 ACOX2 ZBTB22 RXFP4 ABCD1 CYP27A1 ACP4 AMTN HSD3B1 ABCB11 DSG4 ABCD2 TGM5 CYP7A1 BAAT CYP8B1 TSHZ1 SLC27A5 AKR1C4 URAD
SLC25A13 CYP46A1 MMP20 ENAM ALOXE3 KLK8 MMP25 CBR4 ABCG4 INSL3 CLCC1 ABCF1 EBP NPC1 CYP39A1 LSS ABCG5 NR1H4 ABCA2 AMACR CDV3 SCP2 SLC10A1 CYP51A1 CFTR
PNCK TWNK C1QTNF4 CHMP1B
